Cell type: Epithelial cells, Brain
Species: Homo sapiens
Database: singleCellBase
Subtypes: Neuroepithelial cells; Neuroepithelial progenitors
Papers: Effects of 3D culturing conditions on the transcriptomic profile of stem-cell-derived neurons | Single-cell immune landscape of Human atherosclerotic plaques | Glial cell diversity and methamphetamine-induced neuroinflflammation in Human cerebral organoids | CellSIUS provides sensitive and specific detection of rare cell populations from complex single-cell RNA-seq data
Tissue: Brain

Markers, PMID 30271673 (3):
- COL1A2 (collagen type I alpha 2 chain)
- KLF4 (KLF transcription factor 4)
- VCAN (versican)

Markers, PMID 31591580 (2):
VIM, HES1

Markers, PMID 32051547 (3):
KLF4 VCAN VIM

Markers, PMID 31315641 (1):
- VIM (vimentin)
